Organism: Homo sapiens
Source: Harmonizome dataset DISEASES Curated Gene-Disease Association Evidence Scores
Set type: disease
Association: gene-disease associations by integrating evidence from manual literature curation
Measurement: association by literature curation

Genes (12):
- BTK (Bruton tyrosine kinase)
- CD19 (CD19 molecule)
- CD81 (CD81 molecule)
- CR2 (complement C3d receptor 2)
- ICOS (inducible T cell costimulator)
- LRBA (LPS responsive beige-like anchor protein)
- MS4A1 (membrane spanning 4-domains A1)
- NFKB2 (nuclear factor kappa B subunit 2)
- PRKCD (protein kinase C delta)
- STAT3 (signal transducer and activator of transcription 3)
- TNFRSF13B (TNF receptor superfamily member 13B)
- TNFRSF13C (TNF receptor superfamily member 13C)

Gene list: b cell deficiency
A primary immunnodeficiency disease that is caused by a lack of infection-fighting antibody producing B cells (immunoglobulins) or B cells that are not functioning properly. (Human Disease Ontology, DOID_2115)
